microRNA set: MORC2
Species: Homo sapiens
Database: miEAA, miRTarBase mature

microRNAs (11):
hsa-miR-125a-5p, hsa-miR-4742-5p, hsa-miR-6515-3p, hsa-miR-218-5p, hsa-miR-6715b-5p, hsa-miR-3675-5p, hsa-miR-4692, hsa-miR-615-3p, hsa-miR-4269, hsa-miR-4514, hsa-miR-877-3p
